Organism: Homo sapiens
Source: DisGeNET, all sources
Class: Neoplastic Process

Score 0.1 to 0.3 (3):
- CNTN2 (contactin 2)
- ZEB2 (zinc finger E-box binding homeobox 2)
- NOTCH1 (notch receptor 1)

Score below 0.1, mostly text-mined (99):
FBXW7, DNMT3A, TAL1, TLX1, MYC, TP53, TLX3, AKT1, BCL2, CDKN2A, CDKN2B, FOXO3, FLT3, KIT, KMT2A, PIK3CA, PIK3CB, PIK3CD, PIK3CG, PTEN, SET, TRBV20OR9-2, NUP214, MLLT10, ABL1,
ARSA, BCR, CALM1, CALM2, CALM3, RUNX1, CCND2, CD7, CD33, CD34, CD47, CD59, CDK4, CSF2, CTNNB1, CYLD, ATN1, DUSP1, EZH2, FCER2, MTOR, HOXA@, HES1, IDH2, IFNG,
IGFBP7, IL2, IL3RA, IL7R, JAK1, JAK3, KRT7, LMO1, LYL1, MEF2C, AFDN, MME, NFATC3, CNOT3, NOTCH3, NRAS, NUP98, PAX5, PDGFRA, ABCB1, PLK1, PSMB6, RAP1GDS1, RPL5, RPL10,
CCL25, SOAT1, STAT3, THBS1, TSN, WNT5A, YY1, PICALM, MKNK1, SNAP91, KHDRBS1, CCR9, DLL1, SCLY, DLL4, SHQ1, ATF7IP, POGLUT1, PRDM16, IRX3, BAALC, ASRGL1, MIR223, MIR30A

Disease: Adult T Acute Lymphoblastic Leukemia
UMLS: C0279592
